# GOMF_RNA_DIRECTED_DNA_POLYMERASE_ACTIVITY

Organism: Homo sapiens
Source: MSigDB 2026.2.Hs, GO molecular function

RNA-directed DNA polymerase activity

Members (7):
TERT, POLQ, TEP1, TERF2, PTGES3, DKC1, TERF1

Exact source: GO:0003964
